Organism: Mus musculus
Source: MSigDB 2026.2.Mm, BioCarta pathways

Members (13):
- Ap2a1 (adaptor-related protein complex 2, alpha 1 subunit)
- Calm1 (calmodulin 1)
- Calm3 (calmodulin 3)
- Dnm1 (dynamin 1)
- Epn1 (epsin 1)
- Eps15 (EGFR pathway substrate 15)
- Nme1 (NME/NM23 nucleoside diphosphate kinase 1)
- Nme2 (NME/NM23 nucleoside diphosphate kinase 2)
- Ppp3ca (protein phosphatase 3, catalytic subunit, alpha isoform)
- Ppp3cb (protein phosphatase 3, catalytic subunit, beta isoform)
- Ppp3cc (protein phosphatase 3, catalytic subunit, gamma isoform)
- Synj1 (synaptojanin 1)
- Synj2 (synaptojanin 2)

Gene list: BIOCARTA_NDKDYNAMIN_PATHWAY
Endocytotic role of NDK, Phosphins and Dynamin. Reliable neurotransmitter release requires the presence of sufficent numbers of synaptic vesicles. The process of synaptic vesicle endocytosis (SVE) is coordinated by a group of proteins called dephosphins. The current set of seven known dephosphins are nerve treminal proteins with little or no structural hoimology but satisfy two essential criteria: they are essential for SVE and they are rapidly and coordinately dephosphorlyated in response to a calcium influx through voltage-dependent calicium channels. The calicium signal is mediated by calmodulin (CaM) and calcineurin. Each dephosphin plays an essential role in overlapping phases or segments of the cycle. The four phases of SVE are nucleation, invagination, fission and uncoating. In this diagram the internalization of the vesicle is the uncoating step. In order to illustrate the complexity of this process the initial display of the protein is labelled with a name and a number. This number is then used at the decloaking or uncoating step to show the release and seperation of the various factors. Each step in the process has a different set of complex components. The components are shown in highlighted boxes above. The nucleation phase initiates with the activation of CaM/Calcineurin and the subsequent dephosphorylation of AP180. AP180 and clathrin are then recruited to the membrane by AP2 and PtdIns(4,5)P2 (comma shaped molecule in the diagram). Nucleation is completed by the addition of epsin and eps15. Invagination proceeds with the formation of the amphiphysin1/2 heterodimer and its addition to the maturing vesicle surface complexes. The final components, dynamin and synaptojanin, are recruited to the budding vesicle by the amphiphysin1/2 heterodimer. Dynamin forms a complete ring around the vesicle neck and completes fission via its PtdIns(4,5)P2 stimulated GTPase activity. After internalization the vesicle is quickly uncoated, in a process believed to be mediated by synaptojanin, and is accompnied by the disassembly of clathrin.
